Organism: Mus musculus (genes given as human orthologs)
Source: Harmonizome dataset MPO Gene-Phenotype Associations
Set type: phenotype
Association: gene-phenotype associations from phenotyping studies of knockout mice
Measurement: association by various assays depending on phenotype

Genes (1):
INVS

Gene list: abnormal loop of henle descending limb morphology
any structural anomaly of the portion of the renal tubule that constitutes the proximal part of the loop of Henle, has low permeability to ions and urea, and is highly permeable to water; it consists of an initial short thick segment lined by low simple cuboidal epithelium and a long thin segment lined by simple squamous epithelium; however, this distinction is not as important physiologically as in the ascending limb, so often the two are treated as one structure (Mammalian Phenotype Ontology, MP_0011341)
Link: http://www.informatics.jax.org/searches/Phat.cgi?id=MP:0011341
